# regulation of protein targeting to membrane

Organism: Xenopus tropicalis
Source: Gene Ontology annotations
Aspect: biological process
Evidence codes: IEA electronic annotation

Any process that modulates the frequency, rate or extent of the process of directing proteins towards a membrane, usually using signals contained within the protein.

Genes annotated directly (1):
- itgb1bp1 (integrin subunit beta 1 binding protein 1): acts upstream of or within, IEA

Further genes annotated to more specific terms (5):
c2cd5, mff, LOC100489234, LOC100485132, LOC100498358

Identifier: GO:0090313
Parent terms: is a regulation of cellular localization; is a regulation of protein targeting
Regulates: regulates protein targeting to membrane
Child terms with annotated genes: positive regulation of protein targeting to membrane (5)
